Organism: Homo sapiens
Source: Harmonizome dataset GO Biological Process Annotations 2015
Set type: biological process

Genes (77):
- A4GNT (alpha-1,4-N-acetylglucosaminyltransferase)
- ADAMTS12 (ADAM metallopeptidase with thrombospondin type 1 motif 12)
- ADAMTS13 (ADAM metallopeptidase with thrombospondin type 1 motif 13)
- ADAMTS9 (ADAM metallopeptidase with thrombospondin type 1 motif 9)
- ASGR2 (asialoglycoprotein receptor 2)
- ATP7A (ATPase copper transporting alpha)
- B3GALT6 (beta-1,3-galactosyltransferase 6)
- B3GAT3 (beta-1,3-glucuronyltransferase 3)
- B3GNT6 (UDP-GlcNAc:betaGal beta-1,3-N-acetylglucosaminyltransferase 6)
- B4GALT7 (beta-1,4-galactosyltransferase 7)
- BMP2 (bone morphogenetic protein 2)
- BMPR1B (bone morphogenetic protein receptor type 1B)
- BMPR2 (bone morphogenetic protein receptor type 2)
- CANT1 (calcium activated nucleotidase 1)
- CHST14 (carbohydrate sulfotransferase 14)
- CHST8 (carbohydrate sulfotransferase 8)
- CHST9 (carbohydrate sulfotransferase 9)
- CNMD (chondromodulin)
- COL11A1 (collagen type XI alpha 1 chain)
- COL2A1 (collagen type II alpha 1 chain)
- CSGALNACT1 (chondroitin sulfate N-acetylgalactosaminyltransferase 1)
- CSGALNACT2 (chondroitin sulfate N-acetylgalactosaminyltransferase 2)
- CYTL1 (cytokine like 1)
- DSE (dermatan sulfate epimerase)
- EDEM3 (ER degradation enhancing alpha-mannosidase like protein 3)
- ERP44 (endoplasmic reticulum protein 44)
- EXT1 (exostosin glycosyltransferase 1)
- EXT2 (exostosin glycosyltransferase 2)
- EXTL1 (exostosin like glycosyltransferase 1)
- EXTL2 (exostosin like glycosyltransferase 2)
- EXTL3 (exostosin like glycosyltransferase 3)
- FBXO2 (F-box protein 2)
- FBXO6 (F-box protein 6)
- FOXL1 (forkhead box L1)
- GAL3ST3 (galactose-3-O-sulfotransferase 3)
- GAL3ST4 (galactose-3-O-sulfotransferase 4)
- GCNT1 (glucosaminyl (N-acetyl) transferase 1)
- GLCE (glucuronic acid epimerase)
- GOLPH3 (golgi phosphoprotein 3)
- GPC1 (glypican 1)
- HIF1A (hypoxia inducible factor 1 subunit alpha)
- HPSE (heparanase)
- HS3ST3B1 (heparan sulfate-glucosamine 3-sulfotransferase 3B1)
- HS3ST4 (heparan sulfate-glucosamine 3-sulfotransferase 4)
- HS3ST5 (heparan sulfate-glucosamine 3-sulfotransferase 5)
- HS6ST1 (heparan sulfate 6-O-sulfotransferase 1)
- HS6ST2 (heparan sulfate 6-O-sulfotransferase 2)
- HS6ST3 (heparan sulfate 6-O-sulfotransferase 3)
- IGF1 (insulin like growth factor 1)
- IHH (Indian hedgehog signaling molecule)
- IL17F (interleukin 17F)
- LARGE1 (LARGE xylosyl- and glucuronyltransferase 1)
- MANBA (mannosidase beta)
- NDST1 (N-deacetylase and N-sulfotransferase 1)
- NDST2 (N-deacetylase and N-sulfotransferase 2)
- NDST3 (N-deacetylase and N-sulfotransferase 3)
- NDST4 (N-deacetylase and N-sulfotransferase 4)
- NEU4 (neuraminidase 4)
- NGLY1 (N-glycanase 1)
- OGA (O-GlcNAcase)
- PCSK6 (proprotein convertase subtilisin/kexin type 6)
- PHLDA1 (pleckstrin homology like domain family A member 1)
- PORCN (porcupine O-acyltransferase)
- PPARD (peroxisome proliferator activated receptor delta)
- PXYLP1 (2-phosphoxylose phosphatase 1)
- SGSH (N-sulfoglucosamine sulfohydrolase)
- SLC34A1 (solute carrier family 34 member 1)
- ST6GALNAC3 (ST6 N-acetylgalactosaminide alpha-2,6-sialyltransferase 3)
- ST6GALNAC6 (ST6 N-acetylgalactosaminide alpha-2,6-sialyltransferase 6)
- ST8SIA3 (ST8 alpha-N-acetyl-neuraminide alpha-2,8-sialyltransferase 3)
- ST8SIA6 (ST8 alpha-N-acetyl-neuraminide alpha-2,8-sialyltransferase 6)
- STT3B (STT3 oligosaccharyltransferase complex catalytic subunit B)
- SULF1 (sulfatase 1)
- SULF2 (sulfatase 2)
- TNIP1 (TNFAIP3 interacting protein 1)
- XYLT1 (xylosyltransferase 1)
- XYLT2 (xylosyltransferase 2)

Gene list: glycoprotein metabolic process
The chemical reactions and pathways involving glycoproteins, any protein that contains covalently bound glycose (i.e. monosaccharide) residues; the glycose occurs most commonly as oligosaccharide or fairly small polysaccharide but occasionally as monosaccharide. (Gene Ontology, GO_0009100)
Link: http://amigo.geneontology.org/amigo/term/GO:0009100
